Relations of Homo sapiens ZFYVE1 in MSigDB transcription factor motif sets, through Pathway Commons

ZFYVE1 has its expression controlled by FOXF2; FOXJ1; FOXO1; FOXO4; FOXQ1; HNF4A; LEF1; MAZ; NR6A1; PAX4; REPIN1; RFX1; SOX5; SOX9; SPI1; SREBF1; SRY.